PHTF1 (Homo sapiens): relations recorded in MSigDB transcription factor motif sets

PHTF1 has its expression controlled by ELK1; HNF1A; LEF1; RFX1; SP1; STAT4; STAT5A.